Organism: Drosophila melanogaster
Source: FlyEnrichr library GO Biological Process 2018
Set type: genes annotated to a Gene Ontology biological process

Genes (142):
Alh, E(var)3-9, E2f1, Cdk1, Dlip3, CG10147, CG11560, HDAC6, Egfr, dpn, mdlc, toy, Ets65A, vri, rho, CG10431, fus, CG31388, CG31365, CG10321, Sap30, Nab2, nito, CG33557, foxo,
aop, jigr1, CG12609, Kr, Csl4, CG18262, CG4424, CG30020, Ski6, ZC3H3, Spps, Arp5, tok, Oga, Eip75B, srw, mute, CG10654, pho, tor, gt, spi, Fsn, Hr78, dpp,
Max, gro, kibra, Doc1, sob, MED23, HDAC3, dom, tup, MED26, nht, crm, Hr39, lbe, nonA-l, net, vers, IntS11, Tob, Oli, dysf, ssp, FoxK, CG42366, G9a,
sno, Mtr3, Med, Arp8, rib, CG9915, Dis3, Spt6, ouib, CG4318, Nup107, Sp1, Srpk79D, rin, mbl, CG3032, mago, gl, vtd, Kah, Dref, sna, CG11695, CG3491, tsg,
ush, numb, Met, MRG15, Mad, bigmax, Nup358, CG7963, CG14711, crc, ftz, EAChm, Pph13, peb, Cdk2, CG2116, CG6686, Mitf, Iswi, CG4282, Bap60, aly, MESR4, Nup133, HDAC4,
HDAC1, slp1, kn, Mgtor, CG11696, oc, tld, tkv, lbl, row, erm, CG10669, Hr51, CG10366, dimm, nab, Nup153

Gene set: rgr
